capsazepine
Homo sapiens, Harmonizome dataset CTD Gene-Chemical Interactions

A benzazepine that is 2,3,4,5-tetrahydro-1H-2-benzazepine which is substituted by hydroxy groups at positions 7 and 8 and on the nitrogen atom by a 2-(p-chlorophenyl)ethylaminothiocarbonyl group. A synthetic analogue of capsaicin, it was the first reported capsaicin receptor antagonist. (Chemical Entities of Biological Interest Ontology, CHEBI_70773)

Link: http://ctdbase.org/detail.go?type=chem&acc=C071423
Set type: chemical
Association: gene-chemical associations by manual literature curation
Measurement: association by literature curation

Genes (36):
AKT1, AR, CALCA, CALCB, CASP3, CCL2, CXCL8, CYP1A1, FOS, GFAP, GRIN2B, IFNG, IGF1, IL4, IL6, INS, MAP3K7, MAPK1, MAPK3, MAPK8, MMP1, MPO, MUC5AC, NOS2, NPPA,
POMC, PPP1R12A, PTGS2, STAT1, TAC1, TACR1, TIMP1, TNF, TNFRSF1A, TRPM8, TRPV1
